Gene set: Muscle - Skeletal Female 70-79
Species: Homo sapiens
Database: Enrichr library GTEx Tissues V8 2023
Set type: genes expressed above or below average in a tissue or tissue sample
Resource: https://gtexportal.org/home/

Up-regulated or higher (100):
AMPD1, APOBEC2, ASB16, BEST3, CACNB1, CACNG1, CACNG6, CALML6, CAND2, CAP2, CAPN3, CAV3, CHRNA1, CHRNB1, CHRND, CHRNG, CIROZ, CLCN1, CLTCL1, CORO6, CUTC, DNASE1L1, DUSP13B, FAM184B, FGGY,
FHL3, FXR1, GAMT, IP6K3, JPH1, JSRP1, KLHL30, KLHL33, KLHL41, LBX1, LMOD3, LRRC30, LRRC38, MACROD1, MAMSTR, MAPK12, MSS51, MYBPC1, MYBPH, MYF6, MYH1, MYH8, MYLK2, MYOG, MYOZ1,
MYPN, NEB, OPTN, OSBPL6, P2RX6, PCNT, PDLIM3, PFKM, PGM1, PGPEP1L, PHKG1, PHYH, PITX3, PLA2G4C, POPDC3, PPP1R3A, PRKCQ, PTGES3L, PYGM, RAPSN, RBM24, RHOBTB1, RPL3L, RPUSD4, RTN2,
SESN1, SIX1, SLC16A10, SLC29A2, SLC36A2, SLN, SRPK3, STAC3, TACC2, TCEA3, TMOD4, TNNC2, TNNI2, TNNT3, TRDN, TRIM54, TRIM72, TXLNB, UBAC1, UBE2G1, UCP3, UNC45B, USP6, YBX3, YIPF7
